MLLT3 (Homo sapiens): relations recorded in MSigDB transcription factor motif sets

MLLT3 has its expression controlled by CDX2; ELF1; FOXJ1; FOXO4; GCM1; IRF1; MEF2A; PITX2; POU3F1; SP1; SRY; TCF3; TEAD1; ZEB1.